# Anapc11

Organism: Mus musculus
Source: miEAA, miRTarBase mature

microRNAs (4):
- mmu-miR-743a-3p
- mmu-miR-743b-3p
- mmu-miR-340-5p
- mmu-miR-142a-5p
